Organism: Danio rerio
Source: Gene Ontology annotations
Aspect: biological process
Evidence codes: IBA biological aspect of ancestor

Genes annotated directly: involved in, IBA (6):
htt, kif5aa, kif5c, lin7a, pdzd11, snapin

Further genes annotated to more specific terms (11):
- dnm1b (dynamin 1b)
- dtnbp1a (dystrobrevin binding protein 1a)
- mxa (myxovirus (influenza) resistance A)
- mxb (myxovirus (influenza) resistance B)
- mxc (myxovirus (influenza virus) resistance C)
- mxd (myxovirus (influenza virus) resistance D)
- mxe (myxovirus (influenza virus) resistance E)
- mxf (myxovirus (influenza virus) resistance F)
- mxg (myxovirus (influenza virus) resistance G)
- trim46a (tripartite motif containing 46a)
- trim46b (tripartite motif containing 46b)

GO term: synaptic vesicle transport
The directed movement of synaptic vesicles.
Identifier: GO:0048489
Parent terms: is a transport; is a cellular process; is a establishment of vesicle localization; is a synaptic vesicle localization
Child terms with annotated genes: synaptic vesicle budding (8); synaptic vesicle cytoskeletal transport (3)
